Organism: Homo sapiens
Source: Harmonizome dataset CTD Gene-Disease Associations (part 1 of 2)
Set type: disease
Association: gene-disease associations by manual literature curation
Measurement: association by literature curation

Genes (5241):
CNR2, FTL, RELN, GLO1, NPY1R, SOD1, DRD5, FTH1, KCNK2, GSK3A, GSK3B, NOS1, GNB1, TPH2, FGF2, NPY, BDNF, PTGS2, MTHFR, CRH, FGFR1, SNAP25, GHRL, CPT1B, PON1,
SLC6A4, HTR7, NR3C1, ALB, IFNA2, POMC, IL6, MIF, CSF3, ACSL4, CADM1, SELP, CYP3A4, CASP3, PRL, TNF, FOS, CAT, DRD2, MAPK1, MAPK3, ABCB1, BAX, BCL2, CYP2D6,
SLC22A2, IL1B, EGR1, KCNH2, CREB1, CYP1A2, VEGFA, IFNG, NOS2, TGFB1, JUN, HTR1A, HTR2C, SOD2, HTR2A, CCL2, FAS, TH, LHB, GSTP1, DUSP1, NR1I2, NFKB1, MAPK8, PENK,
GFAP, RELA, FSHB, CTNNB1, IGF1, SREBF1, CDKN1A, TP53, HMOX1, ABCG2, CYP2E1, VCAM1, MAOA, AKT1, IL10, CDKN1B, INS, DRD1, LEP, CYP1A1, NUPR1, IL2, AGT, CYP3A5, CASP7,
HMGCS1, EGFR, BCL2L1, CCND1, APP, CASP9, NFE2L2, COL1A1, CYP2C19, CXCL8, GJA1, FASN, IL1A, CASP8, SLC6A3, ABCC2, MMP2, TAGLN, GAD1, ACHE, NPPA, AR, GCLC, MYC, GH1,
CYP2B6, CYP2C9, PARP1, PCNA, ABCB11, ARC, MMP9, DDIT3, ABCC3, LDLR, TAC1, SERPINE1, MAOB, REN, NFKBIA, CYP2C8, STAT3, ALDH1A1, GAL, NR3C2, COMT, GSR, FABP1, SPP1, PPARG,
ASNS, GDPD3, LPL, ESR1, NOS3, GRIN2B, TFRC, RGS2, CEBPB, ID2, NTRK2, GPX3, HSD11B2, ODC1, ADRB2, CYCS, SOCS3, CAMK2A, CNR1, SGK1, MMP13, PRKCA, SLC22A1, SRC, WIPI1,
HSD11B1, MAPK14, GNAI2, SLC18A2, GABRA1, CAV1, JUNB, STAR, IGFBP3, CYP11A1, EDN1, BBC3, ADRB1, FOSL1, HMGCR, CYP1B1, HIF1A, ACACA, LSS, COL6A3, NPPB, ATF3, PPARA, SERPINA3, DEPP1,
ABCC4, MKI67, CALR, TGFBR2, MBP, INHBA, SLC2A3, PRKCB, FOSB, TIMP1, TNFRSF11B, PLAT, G6PD, EPO, NEFH, ABCC1, HMGB2, BIRC5, TNFSF10, CCL5, INHBE, EGR2, CAMK4, NR0B2, NQO1,
FASLG, FN1, GADD45A, MSMO1, ICAM1, GRIN2A, CCN2, ADIPOQ, CDKN1C, GPT, MPO, SCARB1, HSPA5, NR1I3, BAD, IGFBP2, CDK1, APOE, GPX2, SLC6A2, RARA, PDE4B, CLU, VIM, IL12B,
RAC1, SCD, IGFBP5, ATF2, CDC6, CTSK, HTR1B, DBH, ACTA2, CYP17A1, ITPR1, UGT1A1, MCM2, MAPT, OLFML3, ASPH, CCNB1, MDM2, FBXO32, ATP2A2, GPX1, CD14, H2AX, IGF1R, ANXA3,
STMN1, MMP3, CTSD, CDC20, SQSTM1, CTSL, THBS1, CXCL10, SLC1A5, CDK5, BCHE, CKB, KLF4, BHLHE40, TTR, IL4, CCND2, NGF, E2F8, GEM, MAPK9, PPARGC1A, IGFBP1, HSPA8, CCNA2,
CFLAR, RRM2, IRS1, RGS4, CEBPA, GABRG2, CD36, CCNB2, HOMER1, GAP43, CEBPD, TOP2A, PTEN, RET, AFP, EPHX1, HSPD1, BNIP3, MYH7, CDK2, HSPA1A, GLUL, PRKCE, PRLR, FLT1,
PLCB1, MAP1B, NR4A2, KLF9, AIFM1, HRAS, RHOA, MCL1, TAT, CYBA, SNCA, WNT5A, CYBB, PRKCD, FDFT1, CRP, WNT4, AVP, FOSL2, GRIA2, EGF, SLC2A1, PDK4, RORA, DKK1,
PPP1R1B, TSC22D3, F2, SOCS2, MMP1, S100A9, BTG2, ATF4, JUND, CES2, RB1, NR4A1, INSIG2, KRT8, NRP1, UBE2C, MYCN, TLR4, GSTM1, DDIT4, COL3A1, STAT1, RAMP1, ATP5F1B, FABP3,
GRIN1, PLA2G4A, TNFAIP3, HSPA1B, CYP19A1, BAK1, MUC1, TIMP3, S100A8, CA2, NRG1, OXT, CCNE1, ACACB, SREBF2, VLDLR, CASP4, MAP2, LMNB1, NTS, SLC22A5, TNC, UNG, FKBP5, PPL,
CRYAB, PCK1, BMP4, MAP2K1, NEFL, ENC1, F3, FOXO3, APOB, DUSP6, EEF2K, IGFBP4, ERBB3, ADORA1, KCNJ6, CREM, GPNMB, BCL2L11, GADD45G, SPSB1, GSTM3, ID1, CHEK1, PTK2B, PDGFA,
SPARC, ZEB1, DRD3, APOA1, DNMT1, CLDN4, IGF2, CDH1, CALM1, C3, CITED2, ANXA1, INHA, PIK3R3, TF, NRIP1, NREP, PER1, EEF1A1, KLF10, CASP2, ACOX1, NAMPT, MTOR, CDC42,
AHR, ADAM17, CXCL1, SLC22A3, CDKN2C, AURKA, EIF2AK3, BMP7, FKBP4, IL1RN, SLC2A4, TGFB2, GOT1, CASP6, TACC3, SLC1A3, IDI1, AURKB, RHOB, RAD51, HSP90AA1, GSTT1, BUB1B, F2R, SERPINI1,
EFNA1, GRIK2, ALDH2, HDAC2, PRKACA, GFRA1, MET, ALAS1, AREG, GABRB2, MYBL2, DDC, CASP12, IVNS1ABP, ASS1, CXCL5, GRIA1, SOCS1, NGFR, FADS1, BMP2, XBP1, TGFA, SULT2A1, KLF5,
SPHK1, KCNJ5, MELK, FADS2, ADIPOR2, CTSB, HGF, ADRB3, HDAC1, MGMT, TRH, IL18, PLCG1, FGD4, SLC1A2, UNC5B, CA12, IER3, DCAF8, HSPB1, EGR3, ALCAM, SELENOP, G0S2, CPT1A,
CCN1, GDNF, KCNJ3, SRM, CCND3, CD44, SYP, HRH1, PCSK6, POLA1, FAM107A, ACE, TIMP2, PHGDH, INSIG1, HPGD, MCM6, GSTM2, MAFF, ACADM, KIF23, PTCH1, CAMK2B, COL1A2, CDC25C,
JAK1, CCL3, GRIN2C, SLC39A8, CXCL12, ALPL, AP1S1, PKM, LSP1, PGR, GSTA2, CP, NFIX, CTSS, RRM1, NEFM, SOX4, SPON1, TK1, SLC16A1, CGA, ANXA2, PPP2CA, FNDC4, GRIK5,
TPI1, GCLM, ADM, CXCR4, PAK1, TFPI, ENO1, PLK1, JAK2, THNSL2, ALAD, NR5A2, GABRB3, PDLIM7, GOT2, ACLY, CDC25B, ATP1A1, TGFB3, GCK, CSE1L, NPPC, SULT1A1, EMP1, CENPF,
LIFR, CSF2, LEPR, GABBR2, RAB31, MT1A, S100A6, STC2, PF4, MAP3K8, RAF1, KLF6, MT2A, IFITM1, ZBTB16, GREB1, C1S, AKT2, EIF4E, KDR, ANGPTL4, BTG1, ADCY7, NME4, NFE2L1,
IL17RB, SLC22A7, CD68, DNMT3B, GAD2, TUBA4A, ITGAM, TXNIP, ABCA1, BIRC3, IL2RA, EGLN3, LEF1, SLC20A1, GAS6, ALDOA, ACKR3, PLK4, FABP4, UCP2, PDGFRA, PPP1R15A, CAMK2D, IRS2, LDHB,
GATA3, ALDH18A1, AKR1C3, HSPA9, EDNRB, FGA, SDC1, ANK1, BRCA1, LMCD1, XIAP, UGT2B17, DSC2, PKLR, RBP1, SOX11, PPP3CA, MCM7, RACGAP1, ACTA1, EIF4EBP1, TNFSF11, RUNX2, THRA, CALB1,
COL5A2, MYH10, BUB1, MARCKS, PMP22, MAP1A, PPP1R2, TJP3, CHRNA4, LBP, GLS, MAP1LC3B, CACNA2D1, OGA, PDK1, SCNN1A, LTF, GRM5, HTR3A, INSR, CASP1, NCF1, HSD17B4, QSOX1, TSC22D1,
FMO1, KCNA1, SMAD3, CHAT, FGF7, EIF5, ACP5, PLAU, PLD1, ATP1B1, HSD3B1, PTK2, ASAH1, POSTN, CFTR, ADD3, PBK, DBN1, RASA2, SLK, GNAO1, SRD5A1, GNAS, GAPDH, NFKB2,
NEDD9, LITAF, CST3, E2F1, WAS, SLC6A6, PRKAG2, GLDC, TRIB3, KIF20A, DHCR24, GPAM, PTGDS, PSEN1, ATP6V1B2, LCN2, KRT17, NOL3, SLC22A6, TPM1, CYP26A1, SP1, WFDC2, COL12A1, RAMP2,
POR, STIP1, PDIA4, TIFA, BCL3, ACTC1, NUCLEOLIN, CXCL14, MAP2K2, FZD5, SQLE, SLC2A2, SMAD7, SLC19A1, PRKCZ, ACTB, LOXL1, ATM, PRDX2, COL6A1, MAP3K1, CCL7, SLC32A1, MACROH2A1, TFDP2,
PHYH, HOXA1, CENPE, RTN4, RASD1, MMP7, UCP1, SOX9, FYN, CD80, HSD3B2, HNF4A, BID, PTGS1, HSD17B2, CCK, ABAT, CDCA5, IHH, CSRP3, MGST1, ALPP, FOXO1, LZTFL1, ADRA2A,
ABCC5, DGAT1, DBP, BIK, CALD1, RYR2, ESPL1, CYP2A6, ARHGAP45, PLPP3, EFHD1, BLNK, CYC1, HBEGF, FHL2, ATP2B1, OCLN, IL33R, KIFC1, OPRM1, IFRD1, ARG2, EZH2, MYH6, NFATC3,
NR1D1, CKS2, IL1R2, ELF3, SLCO4C1, TXNRD1, SIGMAR1, ADCY9, CD40, CAMKK2, SLC16A6, AKR1D1, ACSL5, AKAP12, GSTO1, PER2, DNMT3A, MCM3, CDKN2A, NOTCH1, ZFP36, ERN1, DCLK1, BIN1, TMT1A,
FCGR2A, TUBA8, GNAT1, LY6D, ITGB1, CDK4, BAG3, UCHL1, CD38, MAP2K6, NFKBIZ, STAT5A, RAD51AP1, SPTBN1, EFNA2, FOLR1, ROCK1, PTTG1, PGF, ADORA2B, MEF2A, E2F3, GSTA4, IL5, GDF15,
TFF1, GCH1, PRC1, MCCC2, ARNT, IL12A, RPS6KA3, ERBB2, CXCL2, S100A14, AQP1, SFN, GBP2, WWOX, NNT, CLDN5, HMGCS2, AQP3, CIDEA, UBE2T, ARL4C, TRIM63, SST, CCNF, MIR15A,
FADD, OGFOD1, OSBPL7, CDCA7, HPN, GNAI1, GADD45B, TGM2, CCNG1, ABCB4, UBC, DLGAP4, C1QTNF4, CAPN6, XDH, SERPINB1, UCK2, FRMD4A, GPC1, AGR2, GINS1, EPCAM, SDC4, SLC6A8, HTRA1,
GHR, DES, UGCG, THRB, HIPK2, ZFP36L1, LRRN1, MRAS, GABRP, JADE1, EAF2, MYOF, BCL6, SRXN1, RFC3, NEDD4L, NR2F2, G6PC1, GPAT3, STAT2, TNFRSF1A, RAN, SLC1A1, HHIP, NTSR1,
TSHB, ENPP2, MEX3B, EDNRA, CREBBP, APOD, THY1, TAOK1, DVL1, RXRG, ADAMTS1, BECN1, ADORA2A, DCXR, SLCO2A1, PRKACB, CD8A, FOXQ1, ISLR, IL15RA, HPS1, RPS6KB1, CDCA8, ECHS1, PIK3R1,
CDK6, MME, PDIA6, FKBP1B, CHGA, SLC12A3, PHIP, PDGFRB, COL2A1, DST, PVALB, CSF1R, PFKP, LIG1, KLHL24, GJB2, ALDOC, KCND3, FUBP1, CMPK2, TIMM10B, CD151, SERPINC1, ESR2, HSPA2,
TUBB2B, VASP, CEACAM1, DNAJB9, EZR, PPAN, RGS8, SALL1, HCRT, CLK4, IDH2, FGF21, ECT2, CD24, CD52, TFAP2C, FUS, L1CAM, DTYMK, SMC2, FMO2, LDHA, COL4A1, FDPS, CISH,
LPIN1, CTSH, DRD4, ANKRD1, SLC40A1, GSTA1, GRINA, NOG, KCNK1, ATP5F1D, UBE2B, OXCT1, GFRA2, ARHGEF7, ATP8B2, RGS17, TOX3, MAFB, CDH2, SERPINH1, GPX4, USP2, APAF1, TYMS, PGK1,
POU5F1, MEF2C, CKM, SLC2A5, ECH1, MCM4, NCF2, VDAC1, PFN2, MMD, OLFM1, TACSTD2, SLC17A6, CYP46A1, CELSR2, TCF7, CRIM1, PRSS8, SHCBP1, TMPRSS2, CX3CL1, ITGA5, MTHFD2, RND3, NES,
PROM1, ID3, ANGPTL6, ITGB2, MMP14, PRIM2, RIOK3, CARTPT, FNBP1, SLC7A5, BRCA2, HSPA4, DPP4, PROCR, SLC29A1, AHCY, AOC1, SPAG5, FBLN1, ASPM, TMEM97, GRIN3B, ANXA5, CHUK, RGS9,
ARHGAP26, FGF12, GALNT10, SMTN, NPTX2, FST, VAMP1, PDIA3, PGD, SLC22A8, KPNA2, RBP4, DHRS3, ISG15, SFPQ, FSCN1, DICER1, ST13, GDF10, SOAT1, PRIM1, NUF2, OAT, LIN7B, RHOJ,
TMEM47, FBN1, MAD2L1, GATA4, SLC7A11, CDKN2B, PSRC1, MTR, MRPS18B, TOMM40, MATN2, FANCI, RPA2, CLDN7, FCGR2B, CYP7B1, SLC11A2, CDT1, SMOX, MALAT1, PRSS23, OSMR, EFNB2, FMO5, IL1R1,
DHFR, CDKN3, IFIT1, CCNG2, PROC, MKNK2, ERBB4, SLC6A20, GRIK3, PHLDB3, PKIB, PLPP2, CALCA, SLC3A2, CKS1B, ACADL, CSNK2A1, TUBB2A, C1QA, HSPB8, MYL9, ELK1, SLC5A3, TIMELESS, CDA,
NEDD4, HAO2, SCD5, ANXA4, TFPI2, DUSP10, INHBB, LIPC, SLC25A4, CLMN, ENTPD1, STBD1, ARHGEF2, CENPN, PRPS1, CAP2, DTNA, KLF13, GNAI3, S100A4, DCX, PLCD4, FGD1, EFNB3, CFB,
PFKFB3, NME1, DPF1, STOM, HIGD1A, DLAT, BCAR3, MFGE8, SMAD2, CYP7A1, UHRF1, CD83, NCOA7, RGS10, ACVR2B, CD34, PCP4L1, HES1, NCOA1, CCR2, ELOVL6, DLGAP5, GRIA3, BMP6, S1PR1,
SERPINA7, SLC1A4, LAMB1, GRB14, SLC13A3, FZD2, HK2, PTGER4, ORM1, ERCC1, SSR2, METRN, EFNA5, TM6SF1, ME1, ECE1, AK4, ERP29, PNPLA2, CPD, HNRNPH1, RAC2, SIRT2, GPR137B, NEXN,
PDPK1, CAPN2, NDRG1, RPL6, S100A11, PLOD2, GPD2, FGF9, BCAT1, ARHGDIA, TMPO, CBS, ARG1, HMBS, TP53INP1, WSB1, PTN, CLPX, AGPAT4, TNK2, PPP1R15B, GOLM1, NOX4, CADPS2, FXYD3,
FLOT1, CENPU, FNDC3B, NUDT4, RBMS1, PHLDA3, PHLDA2, CDC25A, ATF5, DHCR7, SPDL1, NCAPG2, AXIN2, NOCT, GABRA2, TGFBI, SLCO2B1, CHRNA3, MDH1, AGTR2, SPC25, CPEB2, CRHBP, SLC51B, FAM171B,
HJURP, ADAM12, THBD, SGCB, SLC30A2, CES1, RERG, SIVA1, TPD52L1, ROCK2, TDO2, OXTR, REL, TTK, MYLK, TGFBR1, SAT1, ANTXR2, DDX21, ETS2, DUT, LAMC2, VCAN, AK1, KIF15,
GRM1, PRMT1, FGFR3, SLC30A1, IDH1, JAG1, NUSAP1, KCNA3, PPP5C, PFDN5, AGTRAP, BBS4, NEBL, KRT18, APEX1, VCL, F7, DNAJC3, GPR83, TNFRSF12A, KLHL29, DDX27, EPC2, SIN3A, MMP12,
S100B, CSF1, RXRA, RGS5, PLSCR1, DACT1, GLB1, ATP1A2, BACH1, TNFAIP2, PPM1A, ETFDH, PDYN, HELLS, PTP4A1, TGIF1, BTG3, CRHR1, GRB10, SAMHD1, LGALS3BP, NCAPH, ITIH5, MATK, P4HA1,
MED13L, SATB2, ADCY5, DAPK3, TCF3, AZGP1, CDH5, PTPRO, PNPLA3, ELOVL2, RCAN2, SLC31A1, NT5E, IRF7, IGSF10, ANO10, CDK20, RASEF, SLC66A1, CXCL9, FMN2, PTGES, VASH1, TMEM106C, FOXP1,
MT1G, NPR3, MYO1B, TOB1, RBBP4, PROS1, CSTB, GATA6, RBL2, FANCA, GAB1, RORC, ABHD2, LRRFIP1, SVIL, DPYSL4, LTBP1, SPARCL1, TXN, TMTC2, ABHD1, TUSC3, WNT3A, SAP18, MLLT3,
KDM4B, RIPK4, PIM1, SOD3, AOX1, PCSK9, NR5A1, GUCY1B1, LUM, IRAK1, TFF3, MGLL, CDC34, EMP2, FBLN2, ARF1, SERPINB2, ITGB5, SFRP2, SDF2L1, CLIC4, FBXO5, AKAP9, MOK, EED,
PEDS1, FAM110C, NRAP, MEP1B, RBMS3, PCSK1N, RBM24, MAPK4, SYNPO, ZMIZ1, GNA14, CTNND2, INPP5A, MMP16, EIF2B4, SRI, MBD2, SEMA3B, SESN1, ERRFI1, GSDME, RASGRP1, SMPD3, PC, PAM,
CRABP2, BAG1, FOXA2, APCS, SERPING1, TJP1, LOX, CYP27A1, THRSP, TKT, HMMR, TCF4, HDC, MYB, RARB, FLRT2, EPHA4, NUP155, EIF4EBP2, IRX3, RNF4, COL15A1, WFS1, CD163, TENT5C,
PCBP3, LPAR1, PLTP, PVR, CPE, NCAPG, ADH4, ANGPT1, BDKRB1, PLK2, TNFRSF25, ECE2, CAMK2N1, MDM4, ZEB2, HSPB6, PPM1K, GPR88, DUSP8, TUBB3, CCR5, AKR1C1, EBP, PSAP, TMSB10,
TGM1, RELB, WEE1, OPA1, HTR1D, SCG5, PRKAR2B, GCNT2, SYNE1, CCN3, FZD7, LGALS3, CRIP1, SLCO4A1, MASP1, NFIC, CD86, TIPARP, GAMT, IL23A, MVP, TEK, IL3, GSN, SLC7A6,
GALNS, CDYL, DVL2, SUMF1, PBX3, RIPOR2, SART1, SLC16A11, ABHD12, PLA1A, HERPUD1, CACNA1G, SLC25A1, APOA4, PLIN2, GRIK4, BEX3, NAP1L1, MTHFSD, ITPKA, CD81, SLC22A4, RAB11FIP2, RTKN, SLC9A3,
TRIP13, PLA2G2A, TNFRSF1B, FGF1, CXADR, SERINC3, MMP8, HRK, SLC39A10, CCNL1, NCAM1, KIF1B, RUNX1, MGP, TUBA1A, UGDH, DENND2B, DVL3, RHEBL1, GOLT1B, FUT4, GRM3, STRIP2, ATE1, MTF2,
TGIF2, PITPNC1, DACT2, CDC14B, SLIT3, CENPM, LGALS7, RASSF4, PPP1R1A, ACVR1C, HES5, OSBPL1A, SELENOM, ALDH1A3, TRIM2, CHI3L1, H19, CYP8B1, TPM3, PCDH7, GSTM5, MAP3K6, RBPMS, LGALS1, SLC10A1,
SCUBE2, CCDC85A, AVEN, DNAJC6, PSMB5, SKP2, PLG, FANCC, LYZ, KISS1, CTNND1, PSD3, ZBTB10, RGS3, SHMT1, HYOU1, LXN, MRC1, BSG, ATP1B3, KPNB1, INSM1, IGSF9, SCX, SH3YL1,
AXIN1, PLXNA3, SOX13, HCRTR1, DNER, PANK3, BHMT, ENO3, IKBKG, ABCG8, POLE2, TUBB6, RCAN1, GSS, CEL, ENTPD5, KRAS, CEP55, DIO3, SORL1, ZBTB20, BGN, PLAC8, ANTXR1, POLD4,
AVPI1, GABRD, GALM, TRAF5, GSTT2, CTPS1, PLP1, KRT23, AACS, SMOC2, CLTB, COX7B, S1PR3, ST3GAL6, CHRM1, HSPE1, EEF2, YWHAE, MAT2A, SIRT1, CBR1, SESN2, NFIL3, CLDN1, CUX2,
SYTL2, GIT2, RASSF5, CDK14, GYPC, FNBP4, B4GALT6, BET1L, CSDC2, EPOR, LRRC1, PSMD1, ZNF367, LOXL2, LOXL4, AP3S2, SPON2, SH3RF3, B3GALNT2, CCT2, GPR137C, UTP15, IRF9, CDCA3, PPP1R3C,
IFIT3, CYP3A7, HNRNPAB, COX6A1, SLC47A1, COCH, PDLIM2, MAG, ARAF, NGEF, CYP39A1, BGLAP, SDC2, EXO1, PSMB2, USP18, SLC25A25, SLC27A1, ZFP36L2, SSTR2, TPD52, CYP2S1, LAMA3, CCNE2, TLR2,
ABLIM3, SCAF11, WNT2B, ITPK1, TTF2, NRXN3, CHGB, PLEKHA2, ITGA1, SOS1, B4GALT1, TANK, MYL2, PPRC1, ATXN3, MBD1, PRKCI, C1QB, PDCD4, PSAT1, PRKAA1, MT3, PPIF, ITGB6, DYNLL1,
TNFAIP8, IER5, NSDHL, SLC75A1, TMSB15A, AFMID, POMGNT1, ALDH3B2, GFOD2, GSTA3, ACSL1, SLC9A1, CTH, SSR3, SLC7A8, MID1IP1, WWTR1, SLC16A7, DUSP14, P4HA2, CRY1, NSF, TOPBP1, AK2, PDE4DIP,
CCN5, MDK, PDSS1, EEIG1, PLLP, SBK1, CAMK1D, MFAP2, GFOD1, DNAJC5, DEPTOR, PLEKHA1, MYH14, ANO1, TAP1, CCNA1, MGST3, SLC27A2, BRAF, CHRNB2, KRT19, FABP5, ITGA4, MTUS1, TCF19,
NFYB, NCOA4, DDT, FGL1, LY86, NTRK3, CLIP1, TSPAN8, ATP5F1A, CYP4A11, FBXO11, MAPK15, SLFN5, OTX1, RUNDC3A, CPPED1, PIGC, ANKHD1, PCSK2, ADCY2, CITED4, KCTD15, LIMK2, UAP1, SNTG2,
EFNA3, SYT12, STX1A, IRF1, FOXM1, ATRX, KLF2, IGFBP6, SRD5A2, SFRP1, GTSE1, NR2F1, PSMC4, PHB1, ABCG5, NID2, MAP4, SIAH2, P2RX4, DMAC2L, UGP2, GLS2, EFNB1, TNFRSF10B, CFD,
RETN, COL18A1, ADA, MVD, HOXA3, RSPRY1, ACBD7, CHRM3, FAT1, CDCA2, CKAP2, ST6GAL1, EEF1G, PAICS, SLC17A7, GRIA4, GGPS1, GPRC5C, ST8SIA2, CNDP2, BORA, SLC44A4, WSB2, DEDD, FA2H,
ATP5MG, FAR1, KCNAB1, SYVN1, GIPC1, CD74, EVI2A, VGF, PLOD3, NSD2, RGCC, FRZB, NABP1, STX3, TRPV6, HPCAL1, PPP3R1, KLF15, VAT1, SEMA3C, NCAPD2, ARID1A, GBP1, SGSM3, TFAP4,
B4GALNT1, MSR1, RGS13, CLK1, ZNF217, ADAM22, ADAT2, SHH, RCHY1, ACTG2, RAB43, TNFRSF19, PRSS16, CNOT7, OPRK1, PPARD, AQP9, CBR3, CHAC1, CFL1, RPS6, CYP24A1, HDAC3, HDAC4, RPL31,
RHEB, DDR1, CDKN2D, TCF7L2, CCPG1, RBBP8, MYO5A, MCAM, KRT5, CYP27B1, VDR, HNF1A, SEC14L1, FAM20C, REV1, CAPZB, PDE10A, RASGRF1, TENM3, MN1, SEMA6A, LTBP2, AP1G1, SATB1, USP3,
TUBB, DGAT2, CPT2, CCL20, CYP26B1, RSAD2, IL4R, SDS, SERPINA6, PCTP, PMEPA1, MAPK13, MAP2K5, SFXN1, COL8A1, FIGNL1, CD4, COL7A1, MTHFD1, ATP2B2, GLI1, HIVEP1, CDADC1, UPF1, MYF5,
RND2, PDCD6, SLC49A4, HOMER3, SYBU, SRPX2, TEX261, PPP2R2C, LDB2, LIF, DNTT, GALC, GALNT17, PDE6A, UTF1, TRAIP, UBTF, SPRED1, DAB1, PCP4, MALT1, BCL6B, GMDS, DLG4, STK38,
RETREG1, PLXDC2, SCG2, BNIP2, DTX4, IQGAP3, ASRGL1, S100A10, MAPKAPK2, HBB, SFTPB, PSMC5, PECR, ACSS2, COL6A2, NASP, GPRC5A, NET1, SPRR1A, LRG1, PTPRK, STAT4, IKBKB, PECAM1, HSD17B7,
SLC8A1, IL33, PAPSS2, IL7R, NAT1, PTPN21, BMPER, TMED5, KNL1, CALML4, ABHD3, PCYT1A, ESPN, DRAM1, RNF13, GRB7, CLOCK, CYP4F2, PAPOLA, PIM3, CSHL1, PGPEP1, TP53I11, MRPS18A, CLIC6,
TXNDC16, MLF2, BTK, PRR16, GPSM1, ATG3, MLX, ST6GALNAC5, XRCC1, BDKRB2, GLIPR1, NAT8, FSHR, HSD17B12, MAP4K4, IFI27, MAP3K7, DBF4, CORO1A, UQCRC1, ATP2B4, POU2F1, UCP3, ID4, FMO3,
B2M, NR1H3, AKR1C2, MT1X, ASPSCR1, PRDX6, CALM2, IFI30, PFKM, GRK5, PBX1, H2BC21, ETFB, IRAK2, TM4SF1, LAPTM5, ARHGDIB, ACSL6, ALAS2, COL11A1, MGST2, MXD1, SERPINE2, PTPN13, GRK6,
KCNK5, CDCA7L, CPM, LGR5, EHD1, ENAH, PTPRJ, ARHGAP5, HAL, LMNA, NFYC, BLOC1S6, TMEFF1, DNAJC15, ASH1L, AMFR, PSPC1, DDX50, CAND1, CHDH, PPTC7, RCOR1, SLC12A8, SOCS6, PRRC2A,
EPHX2, ALDH3A2, TXN2, ABL1, ABCG1, PPP1R12A, ARRDC3, EIF2S1, DIO2, SORBS1, NID1, DDB2, PGM1, FLNB, SGMS1, SLIT2, ETV5, ATP5MC1, SLC31A2, NFATC4, BAIAP2L1, RPA3, DDX6, LPP, KDM5B,
BCAT2, SFXN2, AKT3, CARD10, IL12RB1, CCL11, XRCC5, KNG1, RNASE4, UGT1A6, AZIN1, FSTL1, CACNA1C, BMPR2, SRGN, PHLDA1, ACO1, IL17A, KIT, CYFIP1, USP12, WNT7B, FCHO2, TMEM132A, TMEM184B,
GPRIN3, ELMO3, SMTNL2, NPVF, TBC1D24, PAEP, LAD1, WDR72, NTNG1, ANGPTL3, FGF4, HIRIP3, MAS1, UBE2S, NR2C2, MED10, RO60, TTL, FAM43A, BICD2, ARHGAP10, KCNMA1, MMP10, PTGER3, MCM10,
NFIB, CYB5A, ADAM19, CPN1, MAP7, HS3ST1, MAP2K7, HEXA, SLC20A2, PCLAF, CPNE8, COLEC12, HIBCH, NRN1, KLF11, ACOT4, RAI14, PMAIP1, PSMA5, ASPA, NME2, RAD23B, CHORDC1, PALLD, PLN,
NR1D2, FABP7, CENPA, GRN, GJB1, AGTR1, MUCL1, ZNF552, KEAP1, PRKAR2A, PLA2G5, ADCY6, NUCKS1, CRABP1, COX5A, ISYNA1, ANP32A, CRHR2, MYOD1, PIAS1, MMP11, TRAF6, ANK2, ABCA5, TAX1BP3,
SARS1, VAMP2, KMT2A, LAMC1, ST14, CD93, CDC42BPA, TPP2, TNNI2, ANPEP, UPP1, ADCY8, PLCD3, MXRA7, EBPL, PHF1, PEG10, RORB, CELSR3, ATP6V1C2, POPDC3, SNRNP25, SAMM50, CCDC68, QKI,
SNX9, TRIM13, GGCX, PTPRU, GUSB, CLSTN1, TLCD4, TBC1D1, HEYL, TNNC2, MT-CO1, ITGAV, HLA-F, OLR1, HS3ST2, ALG9, CDO1, CIRBP, GGNBP2, SIX4, BAMBI, ANG, AKR1C4, PIGA, CRYZ,
LY6E, CAV3, STARD4, GNB2, DYRK2, ANKRD10, DDR2, MBNL1, CRYM, AKAP1, HINT1, RAB4A, PTPRE, BZW1, ALDH3A1, DCN, SLC5A5, FEN1, NDRG2, NACC2, MPC2, NTN4, PCBP4, APBB1, EHF,
EBI3, SPHK2, BIRC6, ASB13, BABAM2, ROBO4, ADAMTS2, LYSMD2, CUL5, MEOX1, DDX3Y, DOK4, SLC4A4, HTR2B, SLC34A2, SMC4, RRM2B, ENO2, MCM5, RGS16, OPRD1, TBX3, KNTC1, GRK3, FOXP2,
SDHB, PGM3, MYL1, MOGAT1, HTR6, CLTC, SRPX, RAB30, ACO2, PIK3CA, YWHAB, CDH11, JUP, ADCYAP1, GNAQ, RPS6KA1, PSMC2, CSRP2, SORT1, ANGPT2, IFIT2, GINS2, TIA1, PLA2G7, ETS1,
RPSA, CAPN1, ERGIC1, CALY, ACSBG1, FCF1, MIR93, AP4E1, ZC3H3, GLB1L, EMC3, RAB26, FBXW5, DCTD, NUDT6, ADCK2, CCDC91, WNT10A, CPLX2, UBA2, EPHA7, ABCB9, DIPK1C, SNCB, PROSER3,
CDH18, MAMDC2, PIK3IP1, ARPC4, AKTIP, PADI2, SP8, MAGED1, MTAP, NPHP4, LRR1, ST3GAL2, YPEL2, ABLIM1, N4BP2L1, KCTD12, ITSN1, CALB2, PTPN3, FOXP3, AGPAT3, ARID5B, PLXNA2, UBE2H, OAS1,
RRBP1, LAMA2, SLC7A2, SOX17, PA2G4, CHEK2, ALOX5AP, TSPO, PIR, ZFAND2A, DMD, MAF, NFATC1, CAPG, CA3, NTRK1, PODXL, ILF3, KCNA5, RASL11B, PLEKHF1, GNA12, UBE2D2, SPTLC2, PYGB,
GALE, SLC38A4, ALDH4A1, FAM107B, SPC24, KCND2, GCNT1, KIFC3, GLTP, EPRS1, PXMP4, CDH8, APLP1, RDH10, EZH1, ASGR2, LPGAT1, SLC39A11, GRIN2D, PCDH9, TLE3, CRLF1, ISOC1, CYB561, PI4K2B,
HSP90B1, GATM, SNAI1, RXRB, ACAT2, HEXB, ARTN, RASA4, CREG2, PLXND1, KCNK12, ABI3BP, ACVR1B, CLEC3B, PPP1R16B, STAC3, PDXK, ORM2, CCKBR, ARRB2, PSMA1, TBXAS1, TNS1, ASF1B, JPT1,
SH3KBP1, SLC25A37, ECM1, NOP56, GGH, CDK5R1, CX3CR1, LIMA1, PKP2, PTPRG, PPM1B, PPP2R2A, RRS1, SELE, MSH6, GABBR1, PRKAA2, PDZK1, NINJ1, CPS1, CMTM6, GNAL, MCC, HPCAL4, CD2AP,
ANAPC5, SOSTDC1, MAP6, PKD1, TCF21, BMP2K, REEP3, CDR2, GFI1, FABP6, EHD2, MBNL3, NDUFS2, ELOVL7, RAD17, FAM234B, VWF, NCOR1, NAA16, KLF16, LPIN3, SCNN1B, PRKD3, DKK3, PDCD5,
PDGFB, ARRB1, FLNC, SNX10, PLCE1, TOMM20, TRIB2, MANF, DPYSL3, KLKB1, TJP2, LMO7, HES6, RHOQ, SMAD1, WARS1, TFDP1, SRSF1, GCG, CHST8, HAND2, RSF1, HELQ, KANK2, MAN2B2,
XPO7, TUB, HSPH1, SLC16A8, LNX1, NPM3, RNF152, PKNOX2, HYI, ACP6, SUPT3H, PYROXD2, USP43, LDB1, ART3, FAIM2, ADIPOR1, KLK6, CHSY1, MFHAS1, AUTS2, UQCR11, GALNT7, NPDC1, PEG3,
PLSCR4, CHTF18, AGTPBP1, HOMER2, CCRL2, COBL, MYCBP, PPP2R5C, PTPRS, MLPH, OPLAH, TSPAN5, AKR1B1, KIF2C, ABCC6, NBL1, XRCC6, INMT, NCOA3, PEBP1, SLC13A2, PSMA4, SET, SLC6A9, HHEX,
MAL, NUCB2, CSK, PPP2R2B, EIF4B, PLAUR, RARG, ABCD3, LIN7A, GART, CLIC1, TRAF4, CTTN, NDUFV2, SGO1, MFAP4, PPBP, DLC1, PBLD, PRTN3, IGSF1, WDR4, RNASET2, AQP5, DLG5

Gene list: Depressive Disorder
A condition characterized by pervasive dysphoric mood, loss of interests, and inability to experience pleasure. (Human Phenotype Ontology, HP_0000716)
Link: http://ctdbase.org/detail.go?type=disease&acc=MESH:D003866
